Gene list: superficial stratum of SePal
Species: Mus musculus (genes given as human orthologs)
Database: Harmonizome dataset Allen Brain Atlas Adult Mouse Brain Tissue Gene Expression Profiles
Set type: tissue
Association: gene-tissue associations by differential expression of gene across tissues
Measurement: gene expression by in situ hybridization

High expression (759):
ITK KLHL10 MAP2 CCDC146 ZCRB1 JPH4 MCHR1 SYTL5 WNT8A MED28 CDX4 TRAT1 KLHL7 KHDRBS1 NUFIP2 DXO TMOD1 FLRT3 STK11 PUS10 PLA2G3 SERTAD4 ALCAM PRSS36 LRRC38
FXYD4 TAC1 TBC1D10C UPB1 SVBP RNASE1 NFKBIB TRERF1 TRANK1 AQP7 HYAL2 SNX25 GPBP1L1 C17orf58 LRRC8D KRT15 NPY1R CFAP74 ITGAL LHX9 RNASEL HSCB ERLIN1 NDRG4 RTL3
TSN MCCC2 PTPN5 TMTC2 MPLKIP PPP1R2 IL17B CNTROB SGCD AURKAIP1 NLRP9 PHLDA1 ADCY5 REG1A GPR149 WNT2 FBLIM1 AEBP2 VAV1 PCK1 MBIP PENK CA11 ROBO1 TOX4
ORC5 SMTN BCO1 PELI1 POLR2D LENEP SLC2A9 PWP1 AREL1 STOM RGS9 VCPKMT GALNT4 FILIP1 GABRG3 HACL1 WDCP NR2C1 DDX5 CD53 PDE10A INTS10 ADD2 ISL1 PGC
PDYN SNX11 SGCZ TEAD4 ANKLE1 ACSM5 CABP5 SSH1 AADAT TCERG1L CSMD3 CLN3 RIC8B AADAC BSND SLC26A3 LMCD1 RCVRN SCARA5 EFHD1 KTI12 GPR88 LAMC3 UNC79 MAPK7
LIPT1 NFKBID PEBP4 RIOX2 PIK3CG ESRP2 ZSCAN20 TMEM161B PNMA2 ZP2 LRRC63 DMBT1 EFHC2 APEX2 GRIN1 DHFR ADAMTS18 PDIA5 FAM234B ERCC8 HIP1R FANCD2OS CPLX4 TMEM14C WFS1
CDK17 ST8SIA3 SLC25A24 TMTC1 OR6S1 FGF8 BPIFB1 PACRGL RLBP1 FGL2 GORASP1 INF2 CTNS DRAM1 GNG7 ATP5MF-PTCD1 OR1I1 DPYD RPS6KA2 LGALS9B COL6A1 NETO1 DERL3 CINP OTOF
GNB4 SLC43A3 MED7 ADORA2A MAP2K1 ZNG1A CDX1 TERF1 P3H4 GNAL NHEJ1 LHX6 SMURF2 RAB40B ITM2C NANP CRIP1 ENOX2 COL4A2 MMP23B CHAD HCK TOR4A GPR83 GPRIN3
PCDH8 SLC5A2 GCNT3 VKORC1 LATS2 DRD3 C1orf53 TMEM121 DRD1 PTTG1IP MOB3B GAREM1 PSMB5 POLD1 KIAA0232 CHRM4 ISLR SPACA7 SERPINA9 S100A8 FNDC11 LCN2 BCL11B TTLL4 SLC41A1
TXNRD2 SFT2D2 PES1 DPP4 LECT2 CHMP2A LRRC40 ZG16 CTC1 TYW1 ULK4 KRT14 ALKBH8 MCM4 MORN2 TOMM70 EYA2 PPP1R1B LMOD3 TCF21 ADGRD1 ATP6V0A4 REM2 SMAD4 PROM2
HEATR1 POU3F4 MN1 NRG4 MTM1 PLAC1 CXCR2 IFIT1B DCT SYDE2 DEGS2 ZBED5 TMEM60 ATR LZTS3 ERBB4 ELMOD1 CHMP1B ANG PANX3 TMEM132D HSPA2 RIPK3 MFSD6L SLC4A3
TMEM88 CARTPT JMJD8 FGD6 GNB2 DCLRE1B TPCN2 LRRC58 XRCC2 CRYBG3 SSBP2 RBM28 CCL19 MMP7 SESN3 SLC22A12 HSD17B10 LDB2 CDHR3 FAAP20 MTA1 STRN TEDC1 NUFIP1 RASD2
PDE8B THAP7 HTR4 RNF113A MORN1 AAAS CEBPE DEPDC7 FABP12 PHKA1 SMG5 POGLUT2 SMC5 SRBD1 HIRIP3 CXCL10 RAMP2 NUPR1 YTHDF2 MACO1 GRK1 MYT1L DGUOK SH2D5 C6orf62
DRD2 USB1 ZBP1 C19orf53 MRGPRX4 FOXS1 CIMIP6 DGAT2 POU2F3 METTL2A SLC22A2 ANKEF1 GPR6 SLTM CACNA2D3 BTK MAPKAPK5 SMC6 ADAM12 DNAJB4 TCEANC RARRES2 PLA2G4B LONP1 ZBTB38
ABL2 HLA-DQA1 TIMM10B VPS37C TP53RK MARK2 TSNAX ART5 XPC SRSF7 CYP3A7 MASP2 TSPAN32 ZC2HC1B ARMCX3 MRTFA PRRC2C SIPA1L1 SIX3 GPANK1 ZSWIM6 HDGF C1QTNF3 TMEM79 LIPI
GRM7 GABBR1 SERBP1 AKAP1 TRIB2 NOS3 SLC30A10 TXNDC16 TBC1D8 KPNA7 GRM3 ACER3 IGF2BP1 E2F3 DYNC2LI1 SFPQ SLC16A10 CACNA1H FUBP3 WBP1 ODF1 TESC RGS20 KCNE4 SCMH1
GUCY1A1 GBX1 COL2A1 MYL1 MUSTN1 DPEP1 NUDCD2 AFM TWF1 BEST2 MIOS SETDB2 CEBPD CTTNBP2NL F10 HNRNPL MOGAT1 PLEK TEX12 RASGRP2 RALB ZEB1 RANGAP1 CHTF8 FASTKD5
MS4A8 PPP1R18 NTRK1 QSOX2 LINGO3 ARL6 ATP6V0A2 OR52I2 UTRN RARB MZT2A SERTAD2 KIFC2 C1orf35 NUP93 APBB3 IVNS1ABP PHF2 FBXW9 SLC5A11 DPY19L3 ADRA2C TMA16 BTF3L4 CYP26A1
BCL2L10 UQCRC1 BOLA3 METTL21A CRABP2 PIWIL2 NEU3 PCDHB12 MYOZ1 CLDN4 LUC7L2 HSD3B7 CHPT1 THUMPD1 PSD TBC1D23 DDX52 GTSF1L SASS6 ACY1 UBE2Z RBBP8 VANGL2 ZCCHC8 MUC13
THAP1 NRROS RFX2 CCDC187 KAZN PDSS2 TRUB1 ARMC8 SMIM8 SON ENO4 PLEKHA5 HDGFL2 TIFAB COL9A2 NRP2 BCR MTMR9 INSRR SERPINA10 TEX44 RAB3B FOXO1 SPAG11B PTGS2
CYRIA PITPNM2 BET1 CCDC106 CPSF7 CTDSPL PLCL2 SLC25A14 GLMP KCNA5 TGM6 COLEC11 PIGY GALNT18 MEI1 TBX2 PTPRN2 SMO IL17F CBR3 METTL22 ZNF385B HYAL1 NOXA1 NT5DC1
BAZ1A SIGIRR DNASE2 CNOT6L MRPS23 INSL5 C14orf119 LOX IGSF6 WDR72 HSD3B2 SH3TC1 CALR3 PELI2 SSBP4 KCNN3 SLC35A1 PPP1R9A STX17 CRISP2 C12orf60 RBP4 SF3A1 KDM8 CDC42EP3
AARSD1 UNG CENPM CTSA LYRM2 FHIP2B SOST MAIP1 BBOX1 ALX3 SERP2 SOFU1 EMP3 NADSYN1 CENPN NAB1 GDPGP1 BTG3 ARX KLK3 HNRNPH1 DZIP1L DNMBP SYNDIG1L DCP1B
SLC6A6 CYP24A1 ATP8A1 WNT16 TRA2A DLG2 TWSG1 PISD PABPC4 H2AC4 FOXL1 IFNAR1 SYNGR4 NXPE2 SMPD3 APLF RBM17 CCDC122 ERMAP CD4 EARS2 KAT7 SLC6A13 JAML CLCC1
SHQ1 BOC HSPB7 NIPAL2 SAFB GCLC HDAC2 TRMT11 ZBTB7B ARPC2 COMMD10 MEIS2 IGF2BP3 ZNRF1 SPATA13 ZPR1 SECISBP2 PLBD1 U2SURP MAT2A VEZF1 CASTOR1 MPEG1 ERICH6B C20orf141
RPSA ZDHHC4 CD247 NPFFR2 GLCCI1 ALDH1L2 FAHD1 TIAM2 SPOP MIA2 NCOA3 TENM4 FERMT1 TMEM132C VRK2 SPRY2 EMCN UBASH3A LOC646862 FKBP5 HSD17B2 CACTIN ITGAM LMO7 ALOX12
NAPRT USP50 STXBP2 EPHX3 CSRNP3 FZD10 ANGPTL7 KPRP ZBED3 ADAT2 OC90 MYPN S100PBP MIOX RASGEF1A SRPX2 HAUS4 MYO1G EVX1 RYR1 SHKBP1 CAV3 ATF7IP PDE7B PDIK1L
SH3PXD2A KDM4D MDFI IL17RB MKRN3 FCF1 NUP43 F3 LAMB2 CDHR5 HNRNPU ZFR RFC4 HTR3B NATD1 ARPC1A HSF2 MORC1 SLC67A2 COMMD3-BMI1 BRD3 CYB561D1 KIF18A PPY MORN3
SLAMF7 C1orf54 MTMR6 MAGT1 RGL3 EHMT1 NSMCE1 PKP4 AGPAT1 NUDT11 CTNNA2 FBXO8 GPR26 RSU1 APOC4 TMEM144 RGL1 MGAT1 SHANK2 CD74 C1QC YBX1 SFXN2 SPATA2L METTL1
C5orf34 BUB1 TIPIN ABHD17C P2RY10 XPR1 RCAN1 HELZ PRICKLE2 STAB1 TMEM38B KCNIP2 GPX8 IL31RA GDF6 HEYL KCNQ5 FCGR2A YLPM1 TICAM1 ISG20 DGKH PLEKHF2 BRDT ARL14
GEMIN4 CHUK SARDH ATL2 TSC22D1 TAS2R1 SGCE CRELD1 HOXD9

Low expression (810):
COLGALT2, ZBTB6, NOX3, TPCN1, ACACA, GLT8D2, ZCCHC2, NRN1, HTR2B, HSH2D, SEC23A, OR56A3, TBC1D1, HTRA2, CDK5RAP2, VPS13A, ZNF8, KREMEN2, ACKR3, TMEM8B, MARCHF1, FAM13C, SPIN4, MYO7A, SELE,
HMBOX1, CYB561A3, DDX59, INPP5E, ORAI3, MTERF1, ALLC, ELOVL7, MRPS34, TSEN2, TUT4, EIF4B, CISD3, MYBL2, MRRF, POLR3K, PDGFA, TBC1D25, IRAK4, RDM1, TRMT10B, STX8, LRRC8B, CLASP1, FOXR2,
SACK1E, POLR1C, RBFA, UNCX, TRIM50, POLR2A, GRM8, FNDC4, ACTR6, ARMC3, HIPK2, SLC30A3, NID1, SCML4, TLL1, ZMAT2, FAM107B, CLK1, TBATA, STYK1, CWF19L2, RBMX, CDK5, SV2B, BDH2,
PLCXD3, SEPTIN7, PPFIBP2, TM4SF1, HDDC2, ZFP37, AMTN, CSNK1D, ALDH7A1, IPMK, TAF6L, APBA1, DRG2, SAMM50, PGAP6, CLK3, PTPN3, PEX5L, ESRRB, TRIM14, MRPL33, GPATCH2, FADS3, TTC19, CBX4,
TRIM16, DAPK3, APEX1, ZNF274, INPP5D, KCNH7, SCFD2, SEPTIN3, PIWIL4, HERC2, PTPN14, AP4E1, LRRCC1, PARD6A, RHOBTB1, ABLIM1, FDXR, SCEL, GNAT1, BLNK, CHCHD7, AK8, BBS1, SLC2A2, AHNAK2,
MAEA, SGMS2, CD36, RAP1GAP2, DDHD2, MPDZ, NSRP1, DDX20, MRPL52, DARS1, SCAMP1, CECR2, ELOA, FOXI2, EI24, FKTN, INSR, CCDC186, EMC10, DAB2, TAX1BP3, TAF4B, NEUROD4, AP1G2, NAXE,
ANTXR1, FASTKD1, LIMK1, PGK1, ZNF354C, UIMC1, HP, CNTRL, YPEL4, BST1, GFER, BICDL1, PSMC3, SPG11, PSMB3, CAMTA2, IGFALS, C1orf56, EME1, RANBP3, MEDAG, SHISA4, IFI35, PIDD1, NPNT,
ITGA6, PRKCA, LAMP1, TASL, GLS2, PLAT, OTUD7B, WLS, TMEM102, POGLUT1, WDR59, KCNQ2, CPEB1, CNOT2, ATG3, CCT8L2, RARRES1, ANKRD35, SRP19, PAPLN, FBXO16, GLRX3, NINJ2, SHPRH, DYNC2I1,
USH2A, PRDM2, LIG4, CYB5R1, NFIC, ZFTA, FOXK2, LAX1, RASL11A, SGSM3, NEK3, KLHL26, ATP5MC1, CASC3, ACOT9, KCNA7, AIRIM, VGLL1, TEDC2, PSD4, SLC2A6, NFYA, EFR3A, PGK2, TYW5,
COX18, TGFBRAP1, NAT2, SH3GL2, ODF2, AMPH, SLC12A2, C1RL, ATP6V1G2, INHBB, KIF1C, KIAA0513, CPA6, CDR2, EXOC6B, KIF20A, ARAP2, ABCC5, ARFIP1, LRFN2, MET, FAM111A, BEND6, GIGYF2, CPEB3,
EP300, DUOX1, CHGB, WDR89, CTHRC1, CCND3, PIH1D1, LIG3, LCN8, TBX21, MED12, ZIC3, DHX37, ELAVL1, IL12B, KCNRG, MBD1, MRM1, NUDT12, CFAP107, SEMA4D, LTBP4, ACER2, CXXC5, CLEC6A,
HS3ST1, ADORA1, VPS41, CBFA2T2, MAPK14, POLR2F, TMEM216, NUDT17, RDX, JDP2, SHC4, E2F8, UBASH3B, MTUS2, DIXDC1, STK39, ATOSB, ADPRHL1, SPATA46, PIGL, ALOX5, FEZ2, TMEM59L, YPEL3, C5orf52,
NCOR2, STC2, ZNF704, AIFM3, IQUB, NCKIPSD, ATP13A2, CLDN14, CUL9, FAT1, STARD10, NIF3L1, IL10RA, EXTL1, MRGPRF, TTC21B, NANOG, MAPKAPK3, PREB, TTLL7, RXYLT1, FAM110C, KIF1A, ZSWIM8, KRT73,
DOK7, MTRR, NUP214, CPD, ZNF260, PRPF8, RND3, AFAP1, ZBTB4, LPIN3, SYVN1, GIMAP6, RAD23B, TBX22, CFAP43, NARS1, TSPO, CRIPT, ABCA5, SCRG1, IGSF9B, SPIRE1, SYT5, ZFTRAF1, TTN,
MICU3, ZNF580, KIF6, CDKL1, GNAS, DOCK9, USP14, ETNK2, ETV2, OR4K2, SLC9A9, SSTR5, TLE6, DNAH10, ORC2, NFIX, TNS3, MDH1B, CCDC191, EIF4A2, SLITRK1, DSTN, MAPKAPK2, ZNF585A, BICD1,
ANKS1A, ACKR1, RORA, SPNS2, GLIS3, DNAJC16, RAD23A, NASP, FPR2, CNNM2, HIGD2A, PROKR1, HCN1, DPCD, BCAP31, PI15, RNF19A, TUBB4A, SRGAP2, DHX29, BACE1, MRPL49, BLTP3A, CFAP58, NOL10,
ASTN2, SLC25A36, FBXO48, KANSL3, GSDMA, SERPINI1, FN3K, TTLL11, STARD6, GOLGA1, UPP1, UTP14C, CYB561, CELSR2, PHF20, RTP4, APBB2, CDK16, PRRX1, HMX3, LTN1, RWDD1, ERICH6, ATG4B, PCED1A,
MCF2, OTX2, KLHL18, MYF6, C2CD2, AANAT, RAB2B, EFCAB14, HOXC5, KCTD18, KRT8, MRPL41, RAD1, NINJ1, THNSL1, APAF1, QTMAN, INSIG1, TIMM8B, SH3GL1, SQLE, C10orf88, TBC1D31, PEPD, APH1A,
KCNA2, AOC2, TLCD3A, ILRUN, DVL1, CDH22, NCAPD2, COBLL1, YEATS4, TMEM255B, SLC29A2, OGFRL1, INA, IRAK1BP1, CAMK1, TNK2, CADM3, SART1, CD164L2, GPAA1, PITRM1, CRAMP1, NR1H4, PTPRK, RHOU,
PCSK6, CRKL, SLC4A5, PDIA4, TMTC3, GABBR2, NPDC1, EEF1AKMT1, EPHB2, DNAH7, PI4K2A, MED24, NADK2, LMAN2, KPNA1, FBLN5, ABTB1, FRYL, POLI, SYNJ1, CCDC88A, TTPA, DMGDH, SLC22A8, MAP1B,
SPHKAP, SKIC2, NELFB, STK25, GDPD2, AK7, RALGAPA1, NME1, LEPR, POLRMT, ALPI, GAPDH, CDH19, STAP1, MED20, LCP2, PRCP, PDIA2, OTOA, PYGO2, KCNJ6, CDKN1B, ZNF112, RAB10, SOWAHD,
DNAJC6, BCAM, GDPD5, MTREX, PDCD6IP, MRPL54, SLC24A1, POLDIP2, TOGARAM1, CYREN, TRIM3, ANGPT1, GNA12, SLC10A5, EXOC1, MVB12B, SNF8, ANKLE2, EMID1, UFD1, NOTCH1, MPV17, NAT9, C1orf115, NUMA1,
RAMAC, GRB14, PSMC6, ALS2CL, ZC3HAV1L, ZEB2, TNFAIP3, HBEGF, MZB1, PRR29, TDRD9, THY1, SPATA31F1, AHDC1, PLEKHM2, PLA2G7, ANKRD26, TMT1A, RCBTB1, SLC16A5, CENATAC, SSNA1, TRAF3, CDK6, MCM2,
NUDCD3, HDAC1, TRIOBP, HOXB2, AKAP13, KCNJ3, KCNJ1, SPATA4, SFMBT1, ZMYND19, FRMD5, GMPPA, CBLN1, FZD4, DDX25, RUFY1, DENND5B, RND1, ZFP2, PRIMPOL, EFTUD2, PDGFB, ARID5B, ZBBX, MAST1,
CYBC1, ADAMTS4, VTI1A, TBP, S100A1, TNFRSF1A, LILRB3, DDX56, TMEM163, PALM2AKAP2, MREG, IFT140, GAL3ST4, AGPAT3, HSP90AB1, NDUFS6, H1-0, RAB11A, DIPK2A, AK1, RTN4R, MAP6, PYCR3, CDKN3, SCO1,
PRKAA1, IL4R, HAS3, ELP4, AIPL1, NR0B2, C9orf40, EFNA5, PRKD2, ARL8B, SGCG, GNS, RPH3AL, LRWD1, TDP2, FSTL3, LINGO2, NMNAT2, KLF13, SLC71A1, SPAG6, PCDHGC4, TSPAN12, CIBAR1, ARL5A,
INHBE, FBXO27, TTC33, SRPK2, F2RL2, UQCR11, IFT22, ELL2, HK1, EIF3J, SRI, SLC16A6, MRS2, ARL14EPL, QRFPR, ALKBH6, ASCC3, TRIM8, CNTN2, PLSCR5, CTTN, PEDS1, MMP19, GTPBP2, ZFPM2,
CLGN, NECTIN3, DNAJB8, ZNF266, LCORL, ITPKB, CENPL, CCDC85A, CFAP52, LTBP3, HSD17B7, ANKRD16, CCDC43, TRIM47, IFT122, WARS1, ZBTB26, SEMA4F, LOC101928220, STUB1, SGO1, HEMK2, WWC1, NPR3, CHRNA4,
POLE4, SPRED2, FAM149A, UBAP1, NECTIN1, ZNF496, PTPDC1, GLI2, RIMS4, ARHGAP31, KLC2, SYNGR1, HEXD, C20orf173, ADGRG4, ABCA13, HEPH, GAS2, KDM4C, ECM1, PRXL2C, POPDC1, ST3GAL3, SETD5, DOK4,
TMEM273, AP1S2, TOX, MSMO1, ZNF665, SNAPC3, SENP8, ZFP91, CCDC121, NPAT, ZNF18, ARL5B, EDEM3, RIMS1, ATP5MJ, CHPF2, CRLS1, ANKRD13D, SOAT2, CA1, KLHL11, TUBA3E, ZDHHC21, MAP7D2, FAM151B,
PRDX2, ZMAT4, CADM4, CLEC4M, TULP4, TTBK2, EPM2A, SRL, OXTR, MPC2, GLRA4, FHIP2A, TRIM36, ACOX2, GARRE1, RHBDD3, EHMT2, CLCN7, MRPL13, PLXDC1, OTOP3, ADIPOR2, BCL9, NCAPG, F2RL3,
PFN1, SEC11A, SEC31A, ARL16, NPAS3, DHX38, H1-6, LIMCH1, NCEH1, RIC3, ELK1, LMNB1, FYTTD1, SLC10A7, NKAIN1, ZNF169, KRT16, STOML2, CYP4A11, OXR1, TMEM120A, NPTX1, DNAJA2, UBE2Q1, CD82,
PEBP1, GIPR, PTOV1, CPT1C, ABHD10, DPPA5, POLA2, CHRD, DPF3, NKIRAS1
